Relations of Homo sapiens APLNR in curated interaction databases, through Pathway Commons

APLNR interacts with ABCD1 (IntAct/BioGRID) [PMID 28514442, 33961781]; ABHD17A (IntAct/BioGRID) [PMID 28514442]; ABHD17B (IntAct/BioGRID) [PMID 28514442, 33961781]; ABHD18 (IntAct/BioGRID) [PMID 28514442, 33961781]; ACAD10 (IntAct/BioGRID) [PMID 28514442, 33961781]; ACSL1 (BioGRID) [PMID 33961781]; ADCK1 (IntAct/BioGRID) [PMID 28514442, 33961781]; AGPAT2 (IntAct/BioGRID) [PMID 28514442, 33961781]; AGPAT5 (IntAct/BioGRID) [PMID 28514442, 33961781]; AGTR1 (IntAct) [PMID 21412239, 22935142]; AKR1B1 (IntAct/BioGRID) [PMID 28298427]; AKR1D1 (IntAct/BioGRID) [PMID 28514442, 33961781]; ALG8 (IntAct/BioGRID) [PMID 28514442]; AMFR (BioGRID) [PMID 33961781]; APLN (HPRD) [PMID 12603839]; ARF5 (IntAct/BioGRID) [PMID 28514442, 33961781]; ARRB2 (IntAct) [PMID 30409826]; ARV1 (IntAct/BioGRID) [PMID 28514442, 33961781]; ATL2 (BioGRID) [PMID 33961781]; ATL3 (IntAct/BioGRID) [PMID 28514442, 33961781]; ATM (IntAct/BioGRID) [PMID 28514442]; ATP12A (BioGRID) [PMID 33961781]; ATP2B4 (IntAct/BioGRID) [PMID 28514442, 33961781]; AUP1 (BioGRID) [PMID 33961781]; BDH1 (IntAct/BioGRID) [PMID 28514442, 33961781].
APLNR interacts with BMPR1A (BioGRID) [PMID 33961781]; BRAT1 (IntAct/BioGRID) [PMID 28514442, 33961781]; BTAF1 (IntAct/BioGRID) [PMID 28514442, 33961781]; C19orf25 (IntAct/BioGRID) [PMID 28514442, 33961781]; CAND1 (BioGRID) [PMID 33961781]; CCDC47 (BioGRID) [PMID 33961781]; CDYL (BioGRID) [PMID 33961781]; CERS6 (BioGRID) [PMID 33961781]; CHCHD6 (BioGRID) [PMID 33961781]; CHPT1 (IntAct/BioGRID) [PMID 28514442]; CLGN (BioGRID) [PMID 11784061]; CMTM6 (BioGRID) [PMID 33961781]; COG2 (IntAct/BioGRID) [PMID 28514442, 33961781]; COG4 (BioGRID) [PMID 33961781]; COQ5 (BioGRID) [PMID 33961781]; COQ8B (IntAct/BioGRID) [PMID 28514442, 33961781]; CPT2 (IntAct/BioGRID) [PMID 28514442]; CTPS2 (BioGRID) [PMID 33961781]; CUEDC1 (BioGRID) [PMID 33961781]; CYP2S1 (BioGRID) [PMID 33961781]; DAGLB (IntAct/BioGRID) [PMID 28514442, 33961781]; DEGS1 (IntAct/BioGRID) [PMID 28514442]; DERL2 (BioGRID) [PMID 33961781]; DNAAF5 (IntAct/BioGRID) [PMID 28514442, 33961781]; DNAJC11 (BioGRID) [PMID 33961781].
APLNR interacts with DOLK (IntAct/BioGRID) [PMID 28514442, 33961781]; DPY19L1 (IntAct/BioGRID) [PMID 28514442, 33961781]; EBP (IntAct/BioGRID) [PMID 28514442]; ECHDC1 (BioGRID) [PMID 33961781]; ECPAS (IntAct/BioGRID) [PMID 28514442, 33961781]; EDA (IntAct/BioGRID) [PMID 28514442, 33961781]; ELOVL5 (IntAct/BioGRID) [PMID 28514442, 33961781]; ERAP1 (BioGRID) [PMID 33961781]; EXOC1 (IntAct/BioGRID) [PMID 28514442, 33961781]; EXOC2 (IntAct/BioGRID) [PMID 28514442, 33961781]; EXOC4 (IntAct/BioGRID) [PMID 28514442, 33961781]; EXOC6 (IntAct/BioGRID) [PMID 28514442, 33961781]; FAM241B (BioGRID) [PMID 33961781]; FANCA (IntAct/BioGRID) [PMID 28514442, 33961781]; FANCD2 (BioGRID) [PMID 33961781]; FASTKD1 (IntAct/BioGRID) [PMID 28514442, 33961781]; FASTKD5 (BioGRID) [PMID 33961781]; FDFT1 (BioGRID) [PMID 33961781]; FOXF1 (BioGRID) [PMID 33961781]; GET1 (BioGRID) [PMID 33961781]; GFPT2 (BioGRID) [PMID 33961781]; GGCX (BioGRID) [PMID 33961781]; GJB2 (IntAct/BioGRID) [PMID 32296183]; GK (IntAct/BioGRID) [PMID 28514442, 33961781]; GLMN (IntAct/BioGRID) [PMID 28514442].
APLNR interacts with GNL3L (IntAct/BioGRID) [PMID 28514442, 33961781]; GPAT4 (BioGRID) [PMID 33961781]; GPR89A (BioGRID) [PMID 28514442]; GPR89B (IntAct/BioGRID) [PMID 28514442]; GRK2 (IntAct) [PMID 30409826]; HACD2 (IntAct/BioGRID) [PMID 28514442, 33961781]; HCRTR1 (IntAct) [PMID 31668922]; HIP1R (IntAct/BioGRID) [PMID 28514442, 33961781]; INTS1 (IntAct/BioGRID) [PMID 28514442, 33961781]; INTS12 (IntAct/BioGRID) [PMID 28514442, 33961781]; INTS2 (IntAct/BioGRID) [PMID 28514442, 33961781]; INTS5 (BioGRID) [PMID 33961781]; IPO11 (IntAct/BioGRID) [PMID 28514442, 33961781]; IPO8 (BioGRID) [PMID 33961781]; JAK1 (IntAct/BioGRID) [PMID 28514442, 33961781]; KDELR1 (BioGRID) [PMID 33961781]; KIDINS220 (BioGRID) [PMID 33961781]; LAMP2 (IntAct/BioGRID) [PMID 28298427]; LGALS3 (BioGRID) [PMID 33961781]; MAP2K3 (BioGRID) [PMID 33961781]; MARK4 (IntAct/BioGRID) [PMID 28298427]; MBOAT7 (BioGRID) [PMID 33961781]; MCU (IntAct/BioGRID) [PMID 28514442, 33961781]; MCUB (IntAct/BioGRID) [PMID 28514442, 33961781]; MDN1 (IntAct/BioGRID) [PMID 28514442].
APLNR interacts with METTL13 (BioGRID) [PMID 33961781]; METTL15 (IntAct/BioGRID) [PMID 28514442, 33961781]; MFSD9 (IntAct/BioGRID) [PMID 28514442, 33961781]; MGST3 (BioGRID) [PMID 33961781]; MIGA1 (BioGRID) [PMID 33961781]; MMS19 (BioGRID) [PMID 33961781]; MPDU1 (BioGRID) [PMID 33961781]; MSMO1 (BioGRID) [PMID 33961781]; MT-CO1 (IntAct/BioGRID) [PMID 28514442, 33961781]; MT-ND1 (IntAct/BioGRID) [PMID 28514442, 33961781]; MTCH1 (IntAct/BioGRID) [PMID 28298427]; MTOR (BioGRID) [PMID 33961781]; MTX1 (IntAct/BioGRID) [PMID 28514442, 33961781]; MTX3 (IntAct/BioGRID) [PMID 28514442, 33961781]; MYO19 (BioGRID) [PMID 33961781]; MZT2B (IntAct/BioGRID) [PMID 28514442, 33961781]; NAV1 (BioGRID) [PMID 33961781]; NDC1 (IntAct/BioGRID) [PMID 28514442, 33961781]; NDRG4 (IntAct/BioGRID) [PMID 28298427]; NDUFA9 (BioGRID) [PMID 33961781]; NDUFB11 (BioGRID) [PMID 33961781]; NEK7 (BioGRID) [PMID 33961781]; NIN (BioGRID) [PMID 33961781]; NOMO1 (BioGRID) [PMID 33961781]; NR2F2 (IntAct/BioGRID) [PMID 28514442, 33961781].
APLNR interacts with NR2F6 (IntAct/BioGRID) [PMID 28514442, 33961781]; NUS1 (IntAct/BioGRID) [PMID 28514442, 33961781]; OGG1 (IntAct/BioGRID) [PMID 28514442, 33961781]; OPRK1 (IntAct) [PMID 22200678, 31668922]; ORC5 (IntAct/BioGRID) [PMID 28514442, 33961781]; OXA1L (BioGRID) [PMID 33961781]; PDK1 (BioGRID) [PMID 28514442, 33961781]; PDS5A (IntAct/BioGRID) [PMID 28514442, 33961781]; PDS5B (IntAct/BioGRID) [PMID 28514442, 33961781]; PDXDC1 (IntAct/BioGRID) [PMID 28514442, 33961781]; PEX16 (IntAct/BioGRID) [PMID 28514442, 33961781]; PEX3 (BioGRID) [PMID 33961781]; PGM3 (BioGRID) [PMID 33961781]; PI4KA (BioGRID) [PMID 33961781]; PIGG (BioGRID) [PMID 33961781]; PIGO (BioGRID) [PMID 33961781]; PIK3R4 (BioGRID) [PMID 33961781]; POLD3 (BioGRID) [PMID 33961781]; PTDSS2 (BioGRID) [PMID 33961781]; PTPN1 (IntAct/BioGRID) [PMID 28514442, 33961781]; RAB13 (BioGRID) [PMID 33961781]; RAB18 (BioGRID) [PMID 33961781]; RAB29 (BioGRID) [PMID 33961781]; RAB38 (BioGRID) [PMID 33961781]; RAB3B (IntAct/BioGRID) [PMID 28514442, 33961781].
APLNR interacts with RHOT2 (BioGRID) [PMID 33961781]; RIF1 (BioGRID) [PMID 33961781]; RINT1 (IntAct/BioGRID) [PMID 28514442, 33961781]; RUSF1 (BioGRID) [PMID 33961781]; SETD3 (IntAct/BioGRID) [PMID 28298427]; SFXN1 (BioGRID) [PMID 33961781]; SFXN3 (BioGRID) [PMID 33961781]; SFXN4 (BioGRID) [PMID 33961781]; SFXN5 (IntAct/BioGRID) [PMID 28514442, 33961781]; SGPL1 (BioGRID) [PMID 33961781]; SIGMAR1 (BioGRID) [PMID 33961781]; SLC12A2 (BioGRID) [PMID 33961781]; SLC25A19 (BioGRID) [PMID 33961781]; SLC25A23 (IntAct/BioGRID) [PMID 28514442, 33961781]; SLC25A24 (IntAct/BioGRID) [PMID 28514442, 33961781]; SLC25A25 (BioGRID) [PMID 33961781]; SLC25A33 (BioGRID) [PMID 33961781]; SLC25A4 (BioGRID) [PMID 33961781]; SLC25A40 (BioGRID) [PMID 33961781]; SLC25A46 (IntAct/BioGRID) [PMID 28514442, 33961781]; SLC29A1 (IntAct/BioGRID) [PMID 28514442, 33961781]; SLC33A1 (IntAct/BioGRID) [PMID 28514442, 33961781]; SLC4A2 (IntAct/BioGRID) [PMID 28514442, 33961781]; SLC5A3 (IntAct/BioGRID) [PMID 28514442, 33961781]; SLX9 (BioGRID) [PMID 33961781].
APLNR interacts with SPG7 (IntAct/BioGRID) [PMID 28514442, 33961781]; STX17 (BioGRID) [PMID 33961781]; TAFAZZIN (BioGRID) [PMID 33961781]; TAP1 (BioGRID) [PMID 33961781]; TELO2 (BioGRID) [PMID 33961781]; TFB2M (BioGRID) [PMID 33961781]; THADA (IntAct/BioGRID) [PMID 28514442, 33961781]; THEM6 (BioGRID) [PMID 33961781]; TIMMDC1 (BioGRID) [PMID 33961781]; TM9SF4 (BioGRID) [PMID 33961781]; TMCO1 (BioGRID) [PMID 33961781]; TMEM126A (BioGRID) [PMID 33961781]; TMEM126B (IntAct/BioGRID) [PMID 28514442, 33961781]; TMEM161B (IntAct/BioGRID) [PMID 28514442, 33961781]; TMEM164 (IntAct/BioGRID) [PMID 28514442, 33961781]; TMEM201 (BioGRID) [PMID 33961781]; TMEM209 (BioGRID) [PMID 33961781]; TMEM87A (BioGRID) [PMID 33961781]; TNFAIP2 (BioGRID) [PMID 33961781]; TOR1AIP2 (BioGRID) [PMID 33961781]; TTI2 (IntAct/BioGRID) [PMID 28514442, 33961781]; TTK (IntAct/BioGRID) [PMID 28514442, 33961781]; TUBB3 (IntAct/BioGRID) [PMID 28514442]; TUBB8 (BioGRID) [PMID 33961781]; TUBGCP2 (BioGRID) [PMID 33961781].
APLNR interacts with TUBGCP3 (IntAct/BioGRID) [PMID 28514442, 33961781]; TUBGCP4 (IntAct/BioGRID) [PMID 28514442, 33961781]; UBAC2 (BioGRID) [PMID 33961781]; UFL1 (IntAct/BioGRID) [PMID 28514442, 33961781]; URB2 (BioGRID) [PMID 33961781]; VMP1 (BioGRID) [PMID 33961781]; VPS50 (BioGRID) [PMID 33961781]; XPO1 (IntAct/BioGRID) [PMID 28514442, 33961781]; XPO5 (BioGRID) [PMID 33961781]; XPO7 (IntAct/BioGRID) [PMID 28514442, 33961781]; XPR1 (IntAct/BioGRID) [PMID 28514442, 33961781]; XRCC3 (BioGRID) [PMID 33961781]; YIPF3 (BioGRID) [PMID 33961781]; ZDHHC9 (IntAct/BioGRID) [PMID 28514442, 33961781]; ZW10 (BioGRID) [PMID 33961781].